Organism: Gallus gallus
Source: Gene Ontology annotations
Aspect: biological process
Evidence codes: IBA biological aspect of ancestor; IEA electronic annotation

Genes annotated directly (2):
- HARS1: involved in, IEA; IBA
- HARS2: involved in, IEA; IBA

GO term: histidyl-tRNA aminoacylation
The process of coupling histidine to histidyl-tRNA, catalyzed by histidyl-tRNA synthetase. The histidyl-tRNA synthetase is a class-II synthetase. The activated amino acid is transferred to the 3''-OH group of a histidine-accetping tRNA.
Identifier: GO:0006427
Parent terms: is a tRNA aminoacylation for protein translation
